Germinal center B cell, Blood
Mus musculus, CellMarker 2.0

Cell Ontology: CL:0000844
Papers: Spatial reconstruction of immune niches by combining photoactivatable reporters and scRNA-seq. Science (New York, N.Y.) 2017 (PMID 29217582)
Tissue: Blood
Condition: normal

Marker genes (3):
- Basp1 (brain abundant, membrane attached signal protein 1): single-cell sequencing (PMID 29217582)
- Cd79b (CD79B antigen): single-cell sequencing (PMID 29217582)
- Jchain (immunoglobulin joining chain): reported as Igj; single-cell sequencing (PMID 29217582)
